zalcitabine
Homo sapiens, DSigDB

Evidence: PubChem bioassay activity

Targets (3):
- DRD2 (dopamine receptor D2)
- MAPK1 (mitogen-activated protein kinase 1): Potency 25.1189 uM
- TDP1 (tyrosyl-DNA phosphodiesterase 1): Potency 7.4993 uM; Potency 8.1995 uM; Potency 9.2 uM; Potency 10.5931 uM
